Organism: Homo sapiens
Source: miEAA, miRTarBase mature

microRNAs (53):
hsa-miR-105-5p, hsa-miR-1237-3p, hsa-miR-1252-3p, hsa-miR-221-5p, hsa-miR-2276-5p, hsa-miR-3156-3p, hsa-miR-3182, hsa-miR-335-3p, hsa-miR-34a-5p, hsa-miR-34c-5p, hsa-miR-3622a-3p, hsa-miR-3622b-3p, hsa-miR-3671, hsa-miR-3686, hsa-miR-3691-3p, hsa-miR-412-3p, hsa-miR-4251, hsa-miR-4279, hsa-miR-4282, hsa-miR-4301, hsa-miR-4469, hsa-miR-4480, hsa-miR-449a, hsa-miR-449b-5p, hsa-miR-4663,
hsa-miR-4753-3p, hsa-miR-483-3p, hsa-miR-500b-3p, hsa-miR-5193, hsa-miR-532-3p, hsa-miR-539-5p, hsa-miR-548au-3p, hsa-miR-548c-3p, hsa-miR-5579-3p, hsa-miR-5680, hsa-miR-607, hsa-miR-628-5p, hsa-miR-642a-5p, hsa-miR-660-3p, hsa-miR-6749-3p, hsa-miR-6754-3p, hsa-miR-6765-3p, hsa-miR-6802-3p, hsa-miR-6807-5p, hsa-miR-6826-3p, hsa-miR-6837-3p, hsa-miR-6845-3p, hsa-miR-6868-5p, hsa-miR-6892-3p, hsa-miR-7160-5p,
hsa-miR-7853-5p, hsa-miR-8073, hsa-miR-8077

microRNA set: CLIC5
